# BARX2 (BARX homeobox 2)

Organism: Homo sapiens
Source: TFLink, small- and large-scale evidence

Targets (1675):
AARS1, AARS2, AASDHPPT, AASS, ABCA7, ABCB8, ABHD17B, ABHD2, ABT1, ACAA1, ACAA2, ACAT2, ACBD4, ACKR2, ACOT8, ACOX3, ACTL6A, ACTMAP, ACTN1, ACTR1B, ACYP1, ADAMTSL5, ADAP1, ADCK5, ADGRF3,
ADPGK, AEN, AFMID, AGL, AGPAT1, AHRR, AIDA, AIMP1, AIRIM, AK2, AKAP11, AKAP8L, AKR1D1, AKR1E2, AKTIP, ALDH4A1, ALDH6A1, ALDOA, ALG1, ALG11, ALG2, ALG5, ALG8, ALKBH6, ALKBH7,
AMBRA1, AMN1, ANAPC15, ANAPC5, ANAPC7, ANKHD1, ANKHD1-EIF4EBP3, ANKMY2, ANKRD11, ANKRD27, ANKRD34A, ANKRD49, ANKRD54, ANKS3, ANKZF1, ANP32A, ANP32E, AOPEP, AP2A1, AP3M2, AP4B1, AP4M1, APOA2, APOL2, APRT,
ARAF, AREL1, ARHGAP1, ARHGAP11B, ARHGAP19, ARHGAP26, ARHGEF9, ARID2, ARID4A, ARL13B, ARL16, ARL6IP1, ARMC1, ARMCX5, ARMH1, ARMH4, ARPP19, ARRDC4, ARSK, ASPM, ATF7, ATF7-NPFF, ATF7IP2, ATG3, ATG9A,
ATM, ATP5MC1, ATP5MG, ATP5PB, ATP7B, ATPSCKMT, AURKB, AVL9, BABAM1, BAG4, BAG6, BAIAP3, BANF1, BBX, BCAS3, BCAT1, BCKDHB, BECN1, BEST3, BIVM, BLM, BLOC1S1, BLOC1S3, BMAL1, BORA,
BORCS8, BPGM, BPNT2, BRCA1, BRD2, BRIP1, BROX, BRPF3, BSCL2, BTBD10, BTD, BTF3L4, BTN2A1, BTN2A2, BTN3A2, BUB1, BUB3, BUD31, BZW2, C10orf143, C12orf60, C14orf93, C19orf12, C19orf44, C1orf174,
C1orf226, C1QTNF6, C2CD3, C2CD5, C2orf42, C2orf92, C4orf33, C5orf22, C9orf85, CAB39L, CACNB2, CACTIN, CALM1, CALM2, CALM3, CALR3, CALU, CAMTA1, CAND1, CANX, CAPN10, CAPS2, CAPZA1, CARF, CARS2,
CAT, CBX5, CCDC12, CCDC146, CCDC148, CCDC159, CCDC191, CCDC192, CCDC28A, CCDC28A-AS1, CCDC30, CCDC47, CCDC51, CCDC59, CCDC61, CCDC66, CCDC77, CCHCR1, CCNB1, CCNB2, CCNG1, CCNG2, CCT2, CCT3, CCT5,
CCT6B, CCT7, CCT8, CD2BP2, CDC14B, CDC20, CDC23, CDC25A, CDC25C, CDC42EP4, CDC45, CDC50A, CDCA3, CDCA8, CDK1, CDK16, CDK19, CDK5RAP2, CDKN1B, CDR2, CENPA, CENPF, CENPH, CENPI, CENPK,
CENPL, CENPM, CENPN, CENPP, CENPQ, CENPX, CEP164, CEP192, CEP20, CEP350, CEP41, CEP44, CEP68, CEP89, CETN2, CETN3, CFAP119, CFAP418, CFAP43, CGGBP1, CHAF1A, CHCHD2, CHCHD3, CHCHD6, CHD6,
CHEK2, CHLSN, CHRNB1, CIC, CIDEB, CKAP2, CKAP5, CKS1B, CKS2, CLDN4, CLIC1, CLK3, CMC2, CNEP1R1, CNNM2, CNOT1, CNOT3, COG8, COP1, COPE, COPS3, COPS7B, COPZ1, COQ10B, COQ7,
COQ8A, COX14, COX16, COX18, COX6B1, COX8A, CPEB4, CPOX, CPSF4, CRAMP1, CREB3L2, CREB3L3, CREB3L4, CREBRF, CRHR1, CS, CSE1L, CSNK1G3, CSTF3, CTNNA1, CTNND1, CTNS, CTR9, CTSD, CYB5A,
CYB5B, CYB5R5, CYCS, CYLD, CYP2R1, CYP4F12, CYTH2, DACT3, DAPK3, DARS2, DAZAP2, DBP, DBT, DCAF15, DCAF7, DCAKD, DCLRE1B, DCLRE1C, DCP1B, DCP2, DCTN2, DCTN4, DCTN5, DCTN6, DDOST,
DDX18, DDX19B, DDX27, DDX39A, DDX41, DDX42, DDX46, DDX49, DDX50, DEDD2, DELE1, DERL3, DESI1, DGKA, DGLUCY, DHODH, DHRS7B, DHX38, DIAPH1, DIAPH3, DIMT1, DLAT, DLGAP4, DLGAP5, DMAC2,
DMAP1, DMRT2, DMXL1, DNAAF10, DNAAF3, DNAAF8, DNAH6, DNAI3, DNAJB4, DNAJB5, DNAJB9, DNAJC28, DNM2, DOCK4, DOCK7, DOLPP1, DORIP1, DPH1, DPH2, DPH3, DRC10, DRC3, DROSHA, DTX4, DUSP16,
DUSP19, DUSP7, DYM, DYNC2I2, DYNLL1, DYNLT2, DZANK1, E2F8, EBP, ECD, ECI1, ECSIT, ECT2, EDC3, EDEM3, EFCAB11, EFCAB6, EHBP1, EHD4, EIF1AD, EIF2AK3, EIF2B2, EIF2B3, EIF3E, EIF3F,
EIF3K, EIF4A1, EIF5, EIF5A, ELAC2, ELK1, ELMO2, ELOC, ELOVL5, ELP4, EMC9, ENKUR, ENO1, ENPP4, ENSA, ENTR1, EPM2AIP1, EPOR, ERAL1, ERAP1, ERBB2, ERC1, ERCC2, ERCC6, ERCC6L2,
ERH, ERI2, ERI3, ERMARD, ESCO2, ESR1, ESR2, ESS2, ETFA, ETFBKMT, ETV5, EVI5L, EXOC2, EXOC4, EXOSC1, EXOSC2, EXOSC7, EXOSC8, EXTL2, F11R, FAAP24, FADS2, FAM111B, FAM117A, FAM120AOS,
FAM13A, FAM149B1, FAM161A, FAM174B, FAM177A1, FAM204A, FAM222B, FAM228B, FAM229B, FAM53C, FAM76A, FAM81A, FAN1, FANCG, FASTKD3, FBXL15, FBXL20, FBXO16, FBXO38, FBXO45, FBXO5, FCF1, FDFT1, FDPS, FDXR,
FEN1, FERRY3, FH, FHDC1, FHIT, FICD, FIZ1, FKBP14, FKBP3, FKBPL, FLAD1, FMN1, FNTB, FOSB, FOXM1, FOXRED1, FRG1, FRMD5, FRYL, FTO, FUBP1, FUT8, FUZ, FXR2, FYN,
G3BP1, G3BP2, GALNT9, GANC, GAR1, GARNL3, GART, GATAD2A, GATAD2B, GATB, GBA1, GBF1, GCA, GCDH, GCSH, GDAP2, GEMIN6, GET3, GFI1B, GGCT, GGCX, GHDC, GINS1, GIPC1, GIPC2,
GLA, GLCCI1, GLO1, GLRX, GLRX5, GNA12, GOLGB1, GOLPH3L, GOLT1B, GORASP1, GOSR2, GOT1, GPAA1, GPATCH3, GPHN, GPR108, GPR137C, GPR19, GPRC5C, GRK6, GSK3B, GSPT1, GSTA4, GSTO2, GTF2B,
GTF3C5, GTPBP3, GUSB, GYS1, H2AC11, H2AC12, H2AC14, H2AC20, H2AC25, H2AC6, H2AC7, H2AJ, H2AX, H2AZ2, H2BC11, H2BC12, H2BC13, H2BC14, H2BC15, H2BC18, H2BC21, H2BC26, H2BC3, H2BC4, H3-3A,
H3C1, HACL1, HACL2, HADH, HAGH, HAPSTR1, HAUS2, HAX1, HBP1, HDAC1, HDAC6, HDGFL2, HEMK1, HEXA, HEXIM1, HEXIM2, HFM1, HGS, HHIP, HIGD1A, HINFP, HINT2, HLA-A, HLA-C, HLA-F,
HMGB1, HMGB2, HMGCR, HMGCS1, HMGN5, HMGXB4, HNRNPA1, HNRNPAB, HNRNPC, HNRNPH2, HNRNPK, HNRNPR, HNRNPUL1, HOMEZ, HOXB3, HRH1, HS2ST1, HS3ST3B1, HSCB, HSD17B12, HSF2, HSPA2, HSPA5, HSPA9, HSPB6,
HTD2, HUWE1, HYCC1, HYKK, IARS1, IDH1, IDI1, IFI6, IFRD1, IFT122, IFT172, IFT27, IFTAP, IGFLR1, IK, IKZF4, IL17RD, IL23A, ILF2, IMMP1L, IMP3, IMP4, IMPDH2, INCENP, INF2,
ING1, INO80, INPP5B, INTS3, INTS4, IP6K2, IPO11, IQCC, IQCN, IRGQ, ISG20L2, ISOC2, ISY1, ITFG2, ITGA7, ITGB8, IVD, JPT1, JUP, KALRN, KANK3, KANSL2, KANSL3, KANTR, KAT6B,
KAT7, KBTBD2, KBTBD3, KBTBD4, KBTBD8, KCNAB2, KCTD10, KCTD16, KDM4A, KDM4B, KDM8, KHSRP, KIAA1191, KICS2, KIF14, KIF1B, KIF23, KIF2A, KIF2C, KIF9, KIFAP3, KIFBP, KIFC1, KLF5, KLHDC10,
KLHL18, KMT2E, KMT5A, KMT5C, KPNA2, KPNB1, L3MBTL2, LACTB, LAMTOR4, LARP7, LAS1L, LCA5, LCMT2, LENG1, LETMD1, LGR5, LIMA1, LIN37, LIN52, LIN54, LIN7C, LIPE, LMAN2, LMBR1L, LMCD1,
LPCAT4, LPP, LPXN, LRP6, LRRC28, LRRC40, LRRC45, LRRC46, LRRC57, LRTOMT, LSM1, LSM14A, LSM5, LTB4R2, LTN1, LYRM7, LZTFL1, MACO1, MAGT1, MAIP1, MANF, MAP3K12, MAP3K7CL, MAP3K9, MAP4K1,
MAPDA, MAPK14, MAT2B, MATCAP1, MBD4, MBTD1, MCCC1, MCCC2, MCM5, MCM6, MCM7, MDC1, MDFI, MDH1, MED21, MED24, MED28, MED29, MED30, MEF2B, MEF2C, METTL13, METTL14, METTL15, METTL25,
METTL2B, METTL3, MEX3C, MFN1, MGAT2, MIB2, MICAL3, MIEF2, MIIP, MIS18BP1, MKNK1, MKS1, MLEC, MLH1, MLST8, MMAB, MMUT, MNS1, MON1B, MORF4L2, MORN4, MOSPD3, MPHOSPH9, MPND, MPP2,
MPV17L2, MRE11, MRM1, MROH8, MRPL16, MRPL18, MRPL22, MRPL32, MRPL33, MRPL37, MRPL4, MRPL43, MRPL46, MRPL48, MRPL9, MRPS11, MRPS12, MRPS15, MRPS22, MRPS23, MRPS30, MRTFA, MSANTD4, MSH5, MSL3,
MSMO1, MST1, MSTO1, MSX2, MTAP, MTF1, MTFR1, MTFR2, MTHFD1, MTHFD2, MTMR12, MTMR4, MTOR, MTR, MTRFR, MTRR, MTUS1, MUL1, MVB12A, MVD, MVK, MXD1, MYH10, MYH9, MYL11,
MYO15B, MYO1E, MYO9A, MZT1, NAA60, NABP2, NACA, NAGPA, NAIF1, NAP1L4, NAPEPLD, NBR1, NCAPD3, NCK1, NCLN, NCOA2, NDUFA13, NDUFA2, NDUFA5, NDUFA6, NDUFAF8, NDUFB11, NDUFS3, NDUFS8, NECAP1,
NEDD4, NEK10, NEK2, NEMP1, NEU1, NF2, NFATC2IP, NFE2L1, NFKBIB, NFKBIZ, NFX1, NFYA, NFYC, NGDN, NHP2, NID2, NIP7, NIPAL3, NKIRAS2, NKTR, NLGN2, NME1, NMT1, NNT, NOL6,
NOL8, NOLC1, NONO, NOP2, NPAT, NPHP4, NR1H2, NR2C2, NRDC, NRL, NRXN3, NSDHL, NSL1, NUBP2, NUBPL, NUDT16, NUDT2, NUDT21, NUMA1, NUMB, NUP155, NUP43, NUP88, NUP98, OARD1,
OAZ3, OCC1, ODR4, OGA, OGDH, OGFOD1, ORC2, ORC3, ORC6, ORMDL2, OS9, OSBP, OSCP1, OTUD5, OXNAD1, OXSR1, P4HB, PABPN1, PACSIN2, PAF1, PAFAH2, PAIP2B, PAK1, PAK4, PALB2,
PAN2, PANK1, PANK2, PANK3, PARP3, PBXIP1, PC, PCBP1, PCBP2, PCDHGC3, PCF11, PCLAF, PCYOX1L, PDAP1, PDCL, PDE4D, PDE6D, PDK2, PDP2, PDXP, PDZD7, PEF1, PER1, PET100, PEX1,
PEX13, PEX14, PEX16, PFDN1, PFDN6, PFKM, PGAP2, PGBD3, PGD, PGP, PHB1, PHF14, PHPT1, PHTF2, PI3, PICK1, PIF1, PIK3IP1, PIKFYVE, PIN4, PIP4P1, PISD, PITPNM1, PITX2, PJA2,
PKP4, PLA2G15, PLA2G6, PLCXD2, PLEKHA8, PLEKHG2, PLEKHG3, PLEKHH1, PLK3, PLK4, PLPBP, PMEL, PMF1, PMPCA, PNO1, PNP, PNPLA8, PNPO, POC1B, POC1B-GALNT4, POC5, POGLUT2, POLR1B, POLR2H, POLR2I,
POLR3A, POLR3F, POLR3GL, POP5, POU2AF1, PPFIBP1, PPME1, PPP1R12B, PPP1R21, PPP1R37, PPP1R3F, PPP2R1A, PPP2R3C, PPP2R5A, PPP2R5D, PPP2R5E, PPP3CA, PPP4R3A, PPP5D1P, PPP6R3, PPWD1, PQBP1, PRADC1, PRC1, PRDM10,
PRDM4, PREPL, PRMT1, PRMT2IP, PRMT5, PRORP, PROSER3, PRPF19, PRPF31, PRPF8, PRR13, PRR14, PSAT1, PSD, PSMA1, PSMA2, PSMA3, PSMA5, PSMB10, PSMB3, PSMB7, PSMC2, PSMD3, PSMD4, PSME3,
PSME3IP1, PTBP1, PTCD1, PTK2B, PTMA, PTPN4, PTPRK, PTRH1, PUM3, PUS10, PWWP2A, PYM1, QARS1, QRICH1, QRSL1, QTRT1, QTRT2, R3HDM1, RAB11A, RAB11B, RAB29, RAB2B, RAB39A, RAB3A, RAB3D,
RAB4B, RAB5B, RAB7A, RAB8A, RAB8B, RAD51AP1, RAD51B, RAD52, RAD54B, RAD54L, RAD9B, RALB, RAP2A, RAP2B, RARS2, RASAL2, RBBP4, RBBP5, RBKS, RBL2, RBM10, RBM14, RBM15, RBM26, RBM27,
RBM3, RBM42, RBM48, RBSN, RCCD1, RECQL, RELL1, REXO4, REXO5, RFWD3, RFX1, RFX5, RFXANK, RGP1, RGS16, RGS20, RGS9BP, RHCE, RHOF, RIF1, RING1, RITA1, RLF, RLN2, RMI1,
RMND5A, RNF123, RNF13, RNF167, RNF181, RNF26, RNF34, RNF40, RNF5, RNF6, RNF8, RNFT2, RPA2, RPAIN, RPGRIP1L, RPL13A, RPL18A, RPL22, RPL22L1, RPL23A, RPL24, RPL34, RPL36AL, RPL41, RPL5,
RPL7L1, RPLP0, RPLP1, RPN2, RPP14, RPS10, RPS10-NUDT3, RPS15A, RPS18, RPS19BP1, RPS2, RPS25, RPS26, RPS4X, RPS6KA5, RPS9, RPUSD3, RRM2, RRP9, RSBN1L, RSPH4A, RSPRY1, RTN4IP1, RTRAF, RUMY1,
RUVBL1, RUVBL2, RWDD1, S100PBP, SAAL1, SACK1D, SAE1, SAMD13, SAMM50, SARNP, SARS2, SATB1, SAXO6, SC5D, SCAF11, SCAI, SCAMP2, SCLT1, SCP2, SCYL3, SDAD1, SDF2L1, SEC22C, SEC23B, SEC61B,
SEC61G, SEL1L, SELENOF, SELENOI, SEMA4F, SENP1, SERTAD1, SESN2, SESN3, SET, SETD5, SETDB2, SF1, SF3B5, SF3B6, SFPQ, SFSWAP, SFT2D1, SFXN3, SFXN5, SGO2, SH3RF2, SHB, SHC1, SHKBP1,
SHPK, SIN3A, SIRT2, SIVA1, SKIC3, SLBP, SLC11A2, SLC12A6, SLC12A9, SLC19A2, SLC23A1, SLC25A11, SLC25A19, SLC25A25, SLC25A28, SLC25A35, SLC25A36, SLC25A42, SLC26A2, SLC2A8, SLC30A9, SLC35B1, SLC39A1, SLC39A3, SLC39A9,
SLC4A1AP, SLC52A3, SLU7, SMARCC1, SMC3, SMG8, SMIM7, SMTN, SMU1, SNAPC3, SNRNP40, SNRPA, SNRPA1, SNRPB2, SNRPD1, SNRPF, SNUPN, SNX12, SOD2, SON, SORT1, SP110, SP2, SP3, SPA17,
SPAG5, SPAG7, SPAST, SPATA24, SPATS2L, SPC24, SPC25, SPG7, SPRED2, SPRING, SPRY4, SPRYD3, SPSB3, SPTLC2, SQSTM1, SRF, SRGAP2, SRP9, SRPRA, SRRM5, SRSF11, SRSF6, SSR3, ST7L, STAP2,
STARD3NL, STARD4, STAT2, STAT3, STAT6, STIL, STIP1, STK40, STPG1, STRADB, STT3B, STX18, STX3, SUCLG1, SUCO, SUDS3, SUPT4H1, SUPT7L, SWSAP1, SWT1, SYMPK, SYNGR4, SYPL1, SYVN1, TAF13,
TAF3, TAOK3, TARBP2, TARS1, TARS2, TATDN3, TBC1D10B, TBC1D5, TBCB, TBCE, TBCK, TCEA1, TCERG1, TCF12, TCF19, TCF3, TCOF1, TCP1, TCP11L1, TCTN3, TDP1, TDRKH, TEF, TEPSIN, TESK2,
TFCP2, TFDP2, TFIP11, TFPT, THAP1, THAP5, THOC1, TICRR, TIMM10, TIMM17A, TIMM17B, TIMM44, TIMM50, TIPIN, TK1, TLE3, TLE4, TLE6, TMA16, TMA7, TMBIM4, TMBIM6, TMED10, TMEM126A, TMEM134,
TMEM143, TMEM160, TMEM161A, TMEM167B, TMEM184C, TMEM205, TMEM218, TMEM256, TMEM256-PLSCR3, TMEM258, TMEM259, TMEM38A, TMEM39A, TMEM53, TMEM60, TMEM67, TMEM70, TMEM87A, TMEM94, TMEM97, TMOD3, TMPO, TMUB2, TNFAIP8, TNFSF4,
TNPO2, TNPO3, TNRC18, TNRC6B, TOM1L2, TOMM22, TOMM40, TOMM7, TOP2A, TOP2B, TOX4, TP53BP1, TPCN1, TPD52L2, TPGS1, TPR, TPRA1, TPX2, TRAF2, TRAF7, TRAFD1, TRAIP, TRAK2, TRAM1L1, TRAPPC4,
TRAPPC6A, TRIM26, TRIM35, TRIM45, TRIM68, TRIP10, TRIP11, TRMT1L, TRMT44, TROAP, TSACC, TSC1, TSLIG1, TSLIG2, TSPAN31, TSR2, TSSK6, TTBK2, TTC16, TTC21A, TTC23, TTC32, TTC33, TTF2, TTI2,
TTLL5, TUBB, TUBB4B, TWNK, TXNDC12, TXNDC16, TXNIP, TXNL4B, TYK2, TYSND1, TYW1, TYW1B, TYW5, U2SURP, UBAP1, UBAP2L, UBB, UBC, UBE2C, UBE2F, UBE2F-SCLY, UBE2I, UBE2S, UBE2T, UBE3B,
UBE4A, UBFD1, UBP1, UBR4, UCP2, UFD1, UGP2, ULK4, UNG, UPP1, UQCC1, UQCRFS1, USF3, USP1, USP30, USP36, USP5, UTP11, UTP18, UTP20, UTP6, UVRAG, VAMP1, VAMP4, VAMP8,
VASH2, VCP, VMA22, VPS26B, VPS26C, VPS29, VPS35, VPS4B, VPS52, VTA1, WARS2, WAS, WASF2, WBP1, WBP11, WBP1L, WBP2, WDCP, WDPCP, WDR13, WDR3, WDR36, WDR37, WDR44, WDR45,
WDR46, WDR53, WDR59, WDR6, WDR75, WDR77, WDR81, WDR83, WDR83OS, WDR89, WHAMM, WIPF2, WRAP53, WWOX, XAB2, XPNPEP1, XPO1, XPO6, XRCC3, XRCC6, YARS1, YIF1A, YIPF3, YIPF4, YIPF5,
YJU2, YPEL5, YWHAQ, ZBTB11, ZBTB22, ZBTB35, ZBTB5, ZBTB9, ZC2HC1C, ZCCHC17, ZDHHC16, ZDHHC9, ZFAND6, ZFP90, ZFP91, ZFP91-CNTF, ZFYVE16, ZFYVE21, ZGRF1, ZHX2, ZKSCAN4, ZKSCAN5, ZMAT2, ZMAT5, ZMYND8,
ZNF101, ZNF133, ZNF138, ZNF141, ZNF143, ZNF195, ZNF212, ZNF263, ZNF267, ZNF273, ZNF277, ZNF281, ZNF302, ZNF322, ZNF343, ZNF397, ZNF408, ZNF426, ZNF431, ZNF44, ZNF441, ZNF442, ZNF443, ZNF449, ZNF48,
ZNF519, ZNF524, ZNF526, ZNF555, ZNF563, ZNF564, ZNF57, ZNF574, ZNF576, ZNF584, ZNF597, ZNF627, ZNF654, ZNF669, ZNF672, ZNF678, ZNF680, ZNF687, ZNF688, ZNF689, ZNF691, ZNF695, ZNF709, ZNF714, ZNF718,
ZNF726, ZNF75D, ZNF77, ZNF774, ZNF785, ZNF799, ZNF8, ZNF823, ZNF830, ZNF837, ZNF846, ZNF92, ZNHIT3, ZNHIT6, ZNRD2, ZRANB2, ZRANB3, ZSCAN2, ZSCAN20, ZSCAN5A, ZSWIM1, ZSWIM3, ZSWIM4, ZSWIM8, ZWINT
